Duck viral enteritis
Homo sapiens, DisGeNET, all sources

UMLS: C0276231
Class: Disease or Syndrome

Score below 0.1, mostly text-mined (6):
- IFNB1 (interferon beta 1)
- IK (IK cytokine)
- LGALS1 (galectin 1)
- DYRK3 (dual specificity tyrosine phosphorylation regulated kinase 3)
- IFIH1 (interferon induced with helicase C domain 1)
- DHX58 (DExH-box helicase 58)
